integrin alpha6-beta1 complex
Rattus norvegicus, Gene Ontology annotations

An integrin complex that comprises one alpha6 subunit and one beta1 subunit.

Identifier: GO:0034675
Synonyms: alpha6-beta1 integrin complex; VLA-6 complex
Parent terms: is a integrin complex
Aspect: cellular component
Evidence codes: ISO sequence orthology

Genes annotated directly (2):
- Itga6 (integrin subunit alpha 6): part of, ISO
- Itgb1 (integrin subunit beta 1): part of, ISO
